microRNA set: GO0016787 hydrolase activity
Species: Mus musculus
Database: miEAA, miRWalk GO mature

microRNAs (74):
mmu-miR-133a-3p, mmu-miR-219a-5p, mmu-miR-30a-5p, mmu-miR-301b-3p, mmu-miR-223-3p, mmu-miR-24-3p, mmu-miR-10a-5p, mmu-miR-676-3p, mmu-miR-101a-3p, mmu-miR-30e-5p, mmu-miR-17-5p, mmu-miR-541-5p, mmu-miR-204-5p, mmu-miR-503-5p, mmu-miR-29c-3p, mmu-miR-449a-5p, mmu-miR-144-3p, mmu-miR-195a-5p, mmu-miR-7b-5p, mmu-miR-15a-5p, mmu-miR-20a-5p, mmu-miR-320-3p, mmu-mir-10a, mmu-miR-298-5p, mmu-miR-758-3p,
mmu-miR-467b-5p, mmu-miR-451a, mmu-miR-132-3p, mmu-miR-2861, mmu-miR-669b-5p, mmu-miR-155-5p, mmu-miR-206-3p, mmu-mir-100, mmu-miR-324-3p, mmu-miR-1a-3p, mmu-miR-205-5p, mmu-miR-21a-5p, mmu-miR-136-5p, mmu-miR-217-5p, mmu-mir-132, mmu-miR-34b-5p, mmu-miR-124-3p, mmu-miR-26a-5p, mmu-miR-297a-5p, mmu-miR-93-5p, mmu-miR-382-5p, mmu-miR-328-3p, mmu-miR-181b-5p, mmu-let-7b-5p, mmu-miR-212-3p,
mmu-miR-181a-5p, mmu-miR-149-5p, mmu-miR-190a-5p, mmu-miR-382-3p, mmu-miR-122-5p, mmu-miR-140-5p, mmu-miR-30b-5p, mmu-miR-19b-3p, mmu-miR-9-5p, mmu-miR-29b-3p, mmu-miR-362-5p, mmu-miR-468-3p, mmu-miR-214-3p, mmu-miR-32-5p, mmu-miR-125b-5p, mmu-miR-29b-1-5p, mmu-miR-486a-5p, mmu-miR-340-5p, mmu-miR-425-5p, mmu-miR-375-3p, mmu-miR-199a-5p, mmu-miR-216a-5p, mmu-miR-34a-5p, mmu-miR-18a-5p
